Organism: Danio rerio
Source: Gene Ontology annotations
Aspect: molecular function
Evidence codes: IBA biological aspect of ancestor; IEA electronic annotation; ISS sequence or structural similarity

Genes annotated directly (2):
- itpk1a (inositol-tetrakisphosphate 1-kinase a): enables, IEA; ISS; IBA
- itpk1b (inositol-tetrakisphosphate 1-kinase b): enables, IEA; IBA

GO term: inositol-3,4,5,6-tetrakisphosphate 1-kinase activity
Catalysis of the reaction: 1D-myo-inositol 3,4,5,6-tetrakisphosphate + ATP = 1D-myo-inositol 1,3,4,5,6-pentakisphosphate + ADP + H+.
Identifier: GO:0047325
Synonyms: inositol 3,4,5,6-tetrakisphosphate 1-kinase activity
Parent terms: is a inositol tetrakisphosphate kinase activity
